# cerebral amyloid angiopathy

Organism: Rattus norvegicus
Source: Alliance of Genome Resources disease annotations
Evidence codes: IEA electronic annotation

An amyloidosis where amyloid protein progressively deposits in cerebral blood vessel walls with subsequent degenerative vascular changes that usually result in spontaneous cerebral hemorrhage, ischemic lesions and progressive dementia.

Associated genes (8):
- Itm2b (integral membrane protein 2B): implicated via orthology, IEA based on ITM2B (Hsa), Itm2b (Mmu)
- Mme (membrane metallo-endopeptidase): marker via orthology, IEA based on MME (Hsa)
- Ccr1l1 (chemokine (C-C motif) receptor 1-like 1): marker via orthology, IEA based on CCR1 (Hsa)
- Olr1 (oxidized low density lipoprotein receptor 1): implicated via orthology, IEA based on OLR1 (Hsa)
- Aoc3 (amine oxidase, copper containing 3): marker via orthology, IEA based on AOC3 (Hsa)
- Aqp4 (aquaporin 4): marker via orthology, IEA based on AQP4 (Hsa)
- App (amyloid beta precursor protein): implicated via orthology, IEA based on APP (Hsa)
- Ccr1 (C-C motif chemokine receptor 1): marker via orthology, IEA based on CCR1 (Hsa)

Further genes annotated to more specific terms (1):
Cst3

Identifier: DOID:9246
Synonyms: amyloid angiopathy; Amyloidosis - cerebral; cerebral amyloid angiopathies; congophilic angiopathies; Congophilic Angiopathy; Dutch hereditary cerebral amyloid angiopathy
Parent terms: is a cerebral arterial disease; is a inherited metabolic disorder; is a amyloidosis
Child terms with annotated genes: CST3-related cerebral amyloid angiopathy (2); APP-related cerebral amyloid angiopathy (1); ITM2B-related cerebral amyloid angiopathy 1 (1); ITM2B-related cerebral amyloid angiopathy 2 (1)
